# PRIM1

Organism: Homo sapiens
Source: miEAA, NPInter mature

microRNAs (10):
hsa-miR-494-3p, hsa-miR-379-3p, hsa-miR-192-3p, hsa-miR-4458, hsa-miR-495-3p, hsa-miR-6088, hsa-miR-5688, hsa-miR-488-3p, hsa-miR-215-5p, hsa-miR-186-3p
